# tRNA processing (GO:0008033)

Organism: Caenorhabditis elegans
Source: WormEnrichr library GO Biological Process AutoRIF
Set type: genes linked to the term through PubMed papers that mention both

Genes (12):
- fbn-1 (EGF-like domain-containing protein)
- imb-1 (Importin N-terminal domain-containing protein)
- lin-14 (Protein lin-14)
- mec-8 (RRM domain-containing protein)
- metl-5 (rRNA N(6)-adenosine-methyltransferase metl-5)
- mrpl-36 (Ribosomal protein)
- npp-13 (Nuclear pore protein)
- npp-3 (Nuclear Pore complex Protein)
- rtcb-1 (RNA-splicing ligase RtcB homolog)
- sfa-1 (Branchpoint-bridging protein)
- sym-3 (C2 NT-type domain-containing protein)
- sym-4 (WD repeat-containing protein 44)
